# SF539

Organism: Homo sapiens
Source: Harmonizome dataset COSMIC Cell Line Gene CNV Profiles
Set type: cell line
Association: gene-cell line associations by copy number variation of gene across cell lines
Measurement: copy number variation by microarray

Low copy number (28):
- IFIT1B (interferon induced protein with tetratricopeptide repeats 1B)
- FAM245A (family with sequence similarity 245 member A)
- IFIT1 (interferon induced protein with tetratricopeptide repeats 1)
- IFIT2 (interferon induced protein with tetratricopeptide repeats 2)
- IFIT3 (interferon induced protein with tetratricopeptide repeats 3)
- FAS-AS1 (FAS antisense RNA 1)
- MIR4679-2 (microRNA 4679-2)
- ANKRD22 (ankyrin repeat domain 22)
- LIPN (lipase family member N)
- LIPA (lipase A, lysosomal acid type)
- FAS (Fas cell surface death receptor)
- MIR4679-1 (microRNA 4679-1)
- ACTA2 (actin alpha 2, smooth muscle)
- MINPP1 (multiple inositol-polyphosphate phosphatase 1)
- MIR4678 (microRNA 4678)
- STAMBPL1 (STAM binding protein like 1)
- CH25H (cholesterol 25-hydroxylase)
- LIPM (lipase family member M)
- LIPJ (lipase family member J)
- LIPK (lipase family member K)
- LIPF (lipase F, gastric type)
- GABRA2 (gamma-aminobutyric acid type A receptor subunit alpha2)
- PAPSS2 (3'-phosphoadenosine 5'-phosphosulfate synthase 2)
- RNLS (renalase, FAD dependent amine oxidase)
- ATAD1 (ATPase family AAA domain containing 1)
- CFL1P1 (cofilin 1 pseudogene 1)
- KLLN (killin, p53 regulated DNA replication inhibitor)
- PTEN (phosphatase and tensin homolog)
